Organism: Mus musculus
Source: MSigDB 2026.2.Mm, GO molecular function

Members (57):
Agrn, Ano9, Bcl2, Calm1, Calm2, Calm3, Camk2d, Cav1, Cav3, Cftr, Commd1, Ensa, Fkbp1b, Gstm7, Hamp, Hamp2, Itpr1, Kcna5, Kcne4, Kcnk2, Lamp1, Lamp2, Lynx1, Mcub, Micu1,
Nedd4, Nedd4l, Oxsr1, Pacsin3, Pcsk9, Phpt1, Pln, Prkaca, Prkacb, Rack1, Rrad, Scn1b, Scn3b, Slc15a1, Slc30a1, Stk39, Stom, Stoml1, Stoml3, Stx1a, Stx7, Stx8, Tmc7, Tnni3, Vamp8,
Vti1b, Wnk1, Wnk2, Wnk3, Wnk4, Wwp2, Ywhae

Gene set: GOMF_TRANSPORTER_INHIBITOR_ACTIVITY
transporter inhibitor activity
Exact source: GO:0141110
